Organism: Dictyostelium discoideum
Source: Gene Ontology annotations
Aspect: molecular function
Evidence codes: IEA electronic annotation

Genes annotated directly: enables, IEA (4):
chid1, DDB_G0276365, ctbsA, ctbsB

GO term: chitin binding
Binding to chitin, a linear polysaccharide consisting of beta-(1->4)-linked N-acetyl-D-glucosamine residues.
Identifier: GO:0008061
Parent terms: is a carbohydrate derivative binding
